GOBP_GTP_METABOLIC_PROCESS
Mus musculus, MSigDB 2026.2.Mm, GO biological process

GTP metabolic process

Exact source: GO:0046039

Members (29):
- 1700009N14Rik (RIKEN cDNA 1700009N14 gene)
- Ak3 (adenylate kinase 3)
- Ak4 (adenylate kinase 4)
- Ampd2 (adenosine monophosphate deaminase 2)
- Ampd3 (adenosine monophosphate deaminase 3)
- Efl1 (elongation factor like GTPase 1)
- Entpd7 (ectonucleoside triphosphate diphosphohydrolase 7)
- Gimap7 (GTPase, IMAP family member 7)
- Gnai3 (G protein subunit alpha i3)
- Gtpbp1 (GTP binding protein 1)
- Impdh1 (inosine monophosphate dehydrogenase 1)
- Impdh2 (inosine monophosphate dehydrogenase 2)
- Lrrk2 (leucine-rich repeat kinase 2)
- Mfn1 (mitofusin 1)
- Nme1 (NME/NM23 nucleoside diphosphate kinase 1)
- Nme2 (NME/NM23 nucleoside diphosphate kinase 2)
- Nme3 (NME/NM23 nucleoside diphosphate kinase 3)
- Nme4 (NME/NM23 nucleoside diphosphate kinase 4)
- Nme5 (NME/NM23 family member 5)
- Nme6 (NME/NM23 nucleoside diphosphate kinase 6)
- Nme7 (NME/NM23 family member 7)
- Nme9 (NME/NM23 family member 9)
- Opa1 (OPA1, mitochondrial dynamin like GTPase)
- Pnp (purine-nucleoside phosphorylase)
- Rab23 (RAB23, member RAS oncogene family)
- Ran (RAN, member RAS oncogene family)
- Rasl2-9 (RAS-like, family 2, locus 9)
- Rhoa (ras homolog family member A)
- Rhoq (ras homolog family member Q)
